MP_ABSENT_CORPUS_LUTEUM
Mus musculus, MSigDB 2026.2.Mm, Mammalian Phenotype Ontology

absence of the yellow endocrine body formed in the ovary after follicle rupture

Exact source: MP:0001134

Members (56):
- Acvr2a (activin receptor IIA)
- Adrm1 (adhesion regulating molecule 1 26S proteasome ubiquitin receptor)
- Afp (alpha fetoprotein)
- Apc (APC, WNT signaling pathway regulator)
- Arid5b (AT-rich interaction domain 5B)
- Cacna2d2 (calcium channel, voltage-dependent, alpha 2/delta subunit 2)
- Cacnb4 (calcium channel, voltage-dependent, beta 4 subunit)
- Camk4 (calcium/calmodulin-dependent protein kinase IV)
- Cdk2 (cyclin dependent kinase 2)
- Cdkn1b (cyclin dependent kinase inhibitor 1B)
- Cebpb (CCAAT/enhancer binding protein beta)
- Crtc1 (CREB regulated transcription coactivator 1)
- Cyp11b1 (cytochrome P450, family 11, subfamily b, polypeptide 1)
- Cyp19a1 (cytochrome P450, family 19, subfamily a, polypeptide 1)
- Cyp27b1 (cytochrome P450, family 27, subfamily b, polypeptide 1)
- Ddr2 (discoidin domain receptor family, member 2)
- Edn2 (endothelin 2)
- Egr1 (early growth response 1)
- Esr1 (estrogen receptor 1 (alpha))
- Esr2 (estrogen receptor 2 (beta))
- Ewsr1 (Ewing sarcoma breakpoint region 1)
- Fancc (Fanconi anemia, complementation group C)
- Fshb (follicle stimulating hormone beta)
- Fshr (follicle stimulating hormone receptor)
- Fzd4 (frizzled class receptor 4)
- Gdf9 (growth differentiation factor 9)
- Ggt1 (gamma-glutamyltransferase 1)
- Gja1 (gap junction protein, alpha 1)
- Gnrhr (gonadotropin releasing hormone receptor)
- Hsf2 (heat shock factor 2)
- Irs2 (insulin receptor substrate 2)
- Kiss1r (KISS1 receptor)
- Lats1 (large tumor suppressor)
- Lep (leptin)
- Lhb (luteinizing hormone beta)
- Lhcgr (luteinizing hormone/choriogonadotropin receptor)
- Lrrc8a (leucine rich repeat containing 8A VRAC subunit A)
- Nhlh2 (nescient helix loop helix 2)
- Npc1 (NPC intracellular cholesterol transporter 1)
- Npr2 (natriuretic peptide receptor 2)
- Ntmt1 (N-terminal Xaa-Pro-Lys N-methyltransferase 1)
- Olfm1 (olfactomedin 1)
- Pcyt1b (phosphate cytidylyltransferase 1, choline, beta isoform)
- Pgr (progesterone receptor)
- Prokr2 (prokineticin receptor 2)
- Prop1 (paired like homeodomain factor 1)
- Ptgs2 (prostaglandin-endoperoxide synthase 2)
- Rad51c (RAD51 paralog C)
- Sgpl1 (sphingosine phosphate lyase 1)
- Sirt1 (sirtuin 1)
- Slx4 (SLX4 structure-specific endonuclease subunit)
- Star (steroidogenic acute regulatory protein)
- Tac2 (tachykinin 2)
- Tmco1 (transmembrane and coiled-coil domains 1)
- Vgf (VGF nerve growth factor inducible)
- Wdr11 (WD repeat domain 11)
